Organism: Bos taurus
Source: Gene Ontology annotations
Aspect: biological process
Evidence codes: IEA electronic annotation; ISS sequence or structural similarity

Genes annotated directly (1):
- STING1 (stimulator of interferon response cGAMP interactor 1): involved in, IEA; ISS

Genes annotated directly: involved in, IEA (4):
GABARAP, GRN, MCOLN1, PPP3CB

GO term: positive regulation of lysosome organization
Any process that activates or increases the frequency, rate or extent of lysosome organization.
Identifier: GO:1905673
Synonyms: positive regulation of lysosome organisation; up regulation of lysosome organisation; up regulation of lysosome organization; up-regulation of lysosome organisation; up-regulation of lysosome organization; upregulation of lysosome organisation
Parent terms: is a positive regulation of vacuole organization; is a regulation of lysosome organization
Regulates: positively regulates lysosome organization
